Organism: Homo sapiens
Source: GenCC gene-disease validity submissions

Genes (1):
- NFS1 (NFS1 cysteine desulfurase): limited (autosomal recessive, Ambry Genetics); strong (autosomal recessive, Labcorp Genetics (formerly Invitae)) PMID:16787928 PMID:16847322; strong (autosomal recessive, PanelApp Australia) PMID:24498631 PMID:33457206

Disease: combined oxidative phosphorylation deficiency 52
Identifier: MONDO:0030311
